Organism: Homo sapiens
Source: DGIdb

Targets (5):
- CHRM1 (cholinergic receptor muscarinic 1): inhibitor; GuideToPharmacology
- CHRM2 (cholinergic receptor muscarinic 2): inhibitor; GuideToPharmacology
- CHRM3 (cholinergic receptor muscarinic 3): inhibitor; GuideToPharmacology
- CHRM4 (cholinergic receptor muscarinic 4): inhibitor; GuideToPharmacology
- CHRM5 (cholinergic receptor muscarinic 5): inhibitor; GuideToPharmacology

Compound: OTENZEPAD
